# amino acid import across plasma membrane

Organism: Homo sapiens
Source: Gene Ontology annotations
Aspect: biological process
Evidence codes: IDA direct assay; IEA electronic annotation; IMP mutant phenotype; ISS sequence or structural similarity; NAS non-traceable author statement

The directed movement of an amino acid from outside of a cell, across the plasma membrane and into the cytosol.

Genes annotated directly (23):
- SLC7A8 (solute carrier family 7 member 8): involved in, IDA (has input 3,3'-diiodothyronine; has input iodotyrosine) PMID:26305885; IDA PMID:33758168
- SLC3A2 (solute carrier family 3 member 2): involved in, NAS PMID:10734121; IDA PMID:10903140; IDA PMID:11417227; IDA PMID:30867591; 2 more
- SLC38A5 (solute carrier family 38 member 5): involved in, ISS
- SLC7A6 (solute carrier family 7 member 6): involved in, IDA PMID:10903140; IEA
- SLC7A11 (solute carrier family 7 member 11): involved in, IDA PMID:11417227; IEA
- SLC7A7 (solute carrier family 7 member 7): involved in, IDA PMID:9878049; IEA
- SLC7A2 (solute carrier family 7 member 2): involved in, IDA (has input N(omega),N(omega)-dimethyl-L-arginine) PMID:23864433; IDA (has input L-homoarginine) PMID:28684763; IEA
- SLC36A1 (solute carrier family 36 member 1): involved in, IDA (has target start location external side of plasma membrane; has target end location cytoplasmic side of plasma membrane; has input beta-alanine) PMID:19074966
- SLC7A5 (solute carrier family 7 member 5): involved in, IMP (has target start location external side of plasma membrane; has target end location cytoplasmic side of plasma membrane; has input gabapentin; occurs in brain microvascular endothelial cell; part of xenobiotic transport) PMID:23567998; IDA (has input 3,3'-diiodothyronine; has input iodotyrosine) PMID:26305885; IMP (has input pregabalin; part of brain microvascular endothelial cell) PMID:30374619; IDA PMID:30867591; 2 more
- SLC6A19 (solute carrier family 6 member 19): involved in, IDA PMID:18424768; IDA PMID:26240152
- SLC7A1 (solute carrier family 7 member 1): involved in, IDA (has input L-homoarginine) PMID:28684763; IEA
- SLC22A2 (solute carrier family 22 member 2): involved in, IMP (has input N(omega),N(omega)-dimethyl-L-arginine) PMID:23864433
- SLC47A1 (solute carrier family 47 member 1): involved in, IMP (has input N(omega),N(omega)-dimethyl-L-arginine) PMID:23864433
- SLC6A13 (solute carrier family 6 member 13): involved in, IDA (has target start location external side of plasma membrane; has target end location cytoplasmic side of plasma membrane; has input 5-aminolevulinic acid) PMID:24842606
- CLTRN (collectrin, amino acid transport regulator): involved in, IDA PMID:26240152
- SLC6A6 (solute carrier family 6 member 6): involved in, IDA (has target start location external side of plasma membrane; has target end location cytoplasmic side of plasma membrane; has input beta-alanine) PMID:19074966; IDA (has target start location external side of plasma membrane; has target end location cytoplasmic side of plasma membrane; has input 5-aminolevulinic acid) PMID:24842606
- SLC6A14 (solute carrier family 6 member 14): involved in, IDA PMID:10446133; IDA (has target start location external side of plasma membrane; has target end location cytoplasmic side of plasma membrane; has input beta-alanine) PMID:19074966
- ACE2 (angiotensin converting enzyme 2): involved in, IDA PMID:18424768
- SLC6A20 (solute carrier family 6 member 20): involved in, ISS (has input alpha-(methylamino)isobutyric acid) PMID:15632147
- SLC16A2 (solute carrier family 16 member 2): involved in, IDA (has input 3,3'-diiodothyronine) PMID:26305885
- SLC22A4 (solute carrier family 22 member 4): involved in, IDA (has target start location external side of plasma membrane; has target end location cytoplasmic side of plasma membrane; has input gabapentin; part of xenobiotic transport) PMID:23567998
- SLC7A3 (solute carrier family 7 member 3): involved in, IEA
- SLC7A10 (solute carrier family 7 member 10): involved in, NAS PMID:10734121

Complexes and other annotated entities (8):
- ASC1-4F2 heteromeric amino acid transporter complex: involved in, NAS PMID:10734121
- B(0)AT1-ACE2 heteromeric amino acid transporter complex: involved in, IDA PMID:18424768
- B(0)AT1-Collectrin heteromeric amino acid transporter complex: involved in, IDA PMID:26240152
- LAT1-4F2 heteromeric amino acid transporter complex: involved in, IDA PMID:30867591
- LAT2-4F2 heteromeric amino acid transporter complex: involved in, IDA PMID:33758168
- SLC7A7 (solute carrier family 7 member 7): involved in, IDA PMID:9878049; IEA
- XCT-4F2 heteromeric amino acid transporter complex: involved in, IDA PMID:11417227
- Y+LAT2-4F2 heteromeric amino acid transporter complex: involved in, IDA PMID:10903140

Further genes annotated to more specific terms (17):
SLC38A1, SLC6A5, SLC38A4, SLC38A3, SLC1A5, NTSR1, SLC1A6, TSPO2, SLC6A9, SLC6A7, SLC7A4, SLC1A3, SLC1A4, SLC36A4, SLC1A2, SLC38A2, SLC1A1

Identifier: GO:0089718
Synonyms: amino acid import into cell
Parent terms: is a amino acid transmembrane transport; is a import across plasma membrane
Child terms with annotated genes: D-aspartate import across plasma membrane (4); L-arginine import across plasma membrane (5); L-lysine import across plasma membrane (1); L-ornithine import across plasma membrane (1); L-glutamate import across plasma membrane (6); serine import across plasma membrane (3); L-aspartate import across plasma membrane (6); 5-aminolevulinic acid import across plasma membrane (1); L-leucine import across plasma membrane (4); L-glutamine import across plasma membrane (5); glycine import across plasma membrane (5); L-isoleucine import across plasma membrane (1); L-histidine import across plasma membrane (2); L-asparagine import across plasma membrane (1); L-alanine import across plasma membrane (4); proline import across plasma membrane (3)
